Transcription factor: OVOL2 (ovo like zinc finger 2)
Species: Homo sapiens
Database: ChEA3 tissue library, cervix
Content: genes co-expressed with the factor in samples of this tissue

Co-expressed genes (300):
ITGA6 CDC50B CDH3 KCNQ5 INPP4B COL17A1 NKX1-2 GALNT3 SERPINB7 CST6 BNC1 MYO1B QRFPR RAB38 ASIC2 AFAP1L2 STEAP1B KDF1 F3 PTBP3 PHYHIPL RSPO4 PPP1R14C MYH16 APCDD1L
HMGA2 ZNF732 SOX15 ELAVL2 ANXA8 TRNP1 TGFA GPAT2 ALCAM FLRT3 ESX1 EPCAM GABRA5 ZBED2 P2RY2 CDS1 RIPPLY2 NPBWR1 KRT19P1 LAMA3 EVA1A ARB2BP RPS26P4 ALDH1A3 GALNT14
ADGRF4 DCBLD2 LRRC8C MBOAT2 C1orf116 ARHGAP29 LAMC2 CGB8 FAM3C2P BNIP3P17 CAV1 MATN3 S100A14 PTHLH LHX1 CTCFL NETO1 SERPINB5 BCRP4 CTSV HCG4 STEAP1 EMB ARL4C EFNB2
GYG1P3 GYG1P1 IGFBPL1 VSTM2L TSPAN1 MRPL30P1 GOLT1A SLITRK6 XDH AC087762.1 FBXL21P FGFBP1 AJAP1 CAV2 CDHR1 PRNP WNT7A BLCAP EDARADD GCK TP63 LHX6 HMGA1P1 GJB2 PSMC1P9
YWHAZ RP11-402P6.12 COL22A1 SLC2A9 FERMT1 CNTNAP3P2 OR2W3 BEX1 THBS1 CAMK2N1 ANKRD20A10P SORCS3 FST CRYBG1 CGB7 ITCH RGS20 GINS1 TBX18 BEX2 PPIAP9 RPL7AP28 PRR18 ACTBL2 MRGPRX3
FGF5 HTR7 SLFN13 ESRP1 GCNT1 SERPINB2 HNRNPA1P26 HTR1B GSTP1 AC005336.4 RPSAP52 PSPC1P2 ACTG1P11 ACTG1P2 KLF7 NKX2-4 SH2D5 STK24P1 MTSS1 BMAL2 EMP1 CYGB PAK2 HSPE1P3 LL0XNC01-221F2.2
ZNF878 MOB3B IGF2BP2 ANXA2 TJP2 GPR39 DUX4L34 PTPN1 MDFI RP11-478C6.6 INSYN2B PNLIPRP3 TMEM125 PPP4R4 CLDN7 NHLRC1 KHSRPP1 C14orf39 MAP3K9 PCDHAC1 EHF WIF1 CD2AP MICAL2 SPCS3
FLRT2 ARF6 TACSTD2 EPHB2 NRCAM PRKCQ ZNF518B S100A2 MAJIN CTSC ITGB6 GPR180 PDLIM1 GPR87 YWHAB KRT6A KRTAP2-3 OSTF1P1 VAPB BTBD7 AD000091.3 AC008522.1 FAM3C B3GNT5 NAA50
ARHGEF35 CDH1 NET1 IRX4 RP11-478C6.5 AL590763.16 HNRNPA1P8 FHOD3 NTF4 GJB3 RP11-1070B7.2 LPAR3 SOX9 RP11-83M16.3 CDC42 SUPT16HP1 CXorf49 CXorf49B FDX1P1 HNRNPA1P33 FOXD1 UAP1 RAB22A BMS1P13 RP11-420K14.3
MMP1 CDCA4 TMA16P1 PLXNA2 EEF1A1P1 PTPRZ1 TFPI2 DSG2 C18orf54 PLPPR5 BMS1P15 HAS2 IRF6 STK39 NEFHP1 HMGN2P31 RMI1 CPNE4 CYP24A1 KCNS1 RBM46 CCND2 GS1-44D20.1 OCIAD2 SDR42E1
HSD17B3 NAA20 PFN2 LDHAP5 ETS1 ARSI CAP1 RPL36AP15 PTPN20CP TMEM171 FKBP1A CTC-454I21.3 C1orf74 TUBAL3 GSK3B ARRDC4 RP11-295P22.2 JAG1 DCK ISM2 BNIP3P4 SEC14L2 SRC NIPAL1 ANXA3
ASAP2 EXOC5 KLRG2 MCC STK24 KRT79 CNTNAP3B PYGB CNTN1 CCND1 RP11-665C16.9 CNN2P4 AC004556.1 MAGEE1 HOOK1 GPR19 KRT5 ANXA1 EEF1A1P27 ZNF658 GRIP1 ACTN1 C7orf57 PALM2AKAP2 BAIAP2L2
